Organism: Homo sapiens
Source: Rat Genome Database disease ontology annotations
Evidence codes: IAGP association of genotype and phenotype

Genes annotated directly (1):
- EPS8 (EGFR pathway substrate 8, signaling adaptor): IAGP from ClinVar; IAGP from OMIM; IAGP from ClinVar PMID:24033266; 2 more

Disease: autosomal recessive nonsyndromic deafness 102
An autosomal recessive nonsyndromic deafness that has material basis in mutation in the EPS8 gene on chromosome 12p12.
Identifier: DOID:0110463
Synonyms: autosomal recessive deafness 102; AUTOSOMAL RECESSIVE NONSYNDROMIC HEARING LOSS 102; DFNB102; EPS8-related condition
Parent terms: is a autosomal recessive nonsyndromic deafness
